HES5 (hes family bHLH transcription factor 5)
Homo sapiens, DoRothEA, low-confidence levels D and E

Confidence scale: A (highest, curated) to E (lowest, predicted from motifs or co-expression)

Confidence E, negative mode of regulation (279):
VARS2, ACAD8, CAVIN2, PRUNE2, RARG, CITED2, ID3, ZDHHC8, LPAR2, ENTPD2, LRRC23, USP36, ZNF585B, ACSL1, IER5L, FOXF1, INPP5B, DLC1, KLK12, TYRP1, JMJD1C, MFAP3L, SELENOO, PDE4C, HES4,
STRC, FRMD8, ABCG5, IL31, TFR2, MACROH2A1, FGD1, CORO2A, GPRC5C, PRUNE1, MGST2, DBN1, GRAP2, GPI, CSTF2T, GRM6, ALS2CL, TRAPPC11, GRK4, OLFM1, SIRT2, PPP1R16A, PIK3R4, PIF1, PIP5K1C,
DNMBP, NSMF, RPL29, MGAT4B, GYPA, SLC30A3, MISP3, CASTOR3P, IFIT3, HSPA1A, PRDM15, SIAH1, DAGLB, MAPK8, STMN1, SYNJ2, ZNF341, CFAP100, LCORL, GAR1, TICAM1, NRARP, EPHB3, SLC1A5, PLET1,
USP11, TLE5, VPS16, PRTN3, CPEB1, CASP8, DHRS4L2, TYSND1, RASL12, LIN7B, CENPM, PPFIA3, PPFIBP2, DRC12, TRAP1, KRTAP13-1, KIAA0930, ZNRF2, MEI1, PPP1CA, ASB9, JAM2, MFN1, CIART, CACUL1,
DYNC2I2, ANKRD30BL, EXOSC1, ZNF488, ACE, SMAD4, CRHR2, SURF6, PEX3, SLC2A7, RHOBTB3, ATN1, ZIM3, JMY, CBR3, ANKRD18B, LMO7, TOP1MT, GALNT12, P3H2, C1orf198, ATP2A2, MYOCD, ITGA7, RHBDF2,
SLFN14, ID4, SLC17A5, FPR2, UCKL1, EIF3CL, SGK2, POFUT4, ZMYM6, SYNGAP1, BICRA, CLIP1, LSG1, SLC41A3, TACR2, PNMA5, PARVB, OR1F1, SLC38A5, MUC6, SENP1, NGLY1, CACNA1B, CDC23, ABI2,
DPM2, TRIM74, DNAJB1, RPEL1, HEY1, ACOT9, KIF26A, EVL, GTF3A, IL16, SDS, TRPM2, TEDC1, CFTR, JUN, OR6C1, PCCB, SMAD7, SUOX, COL11A2, PTCD3, NBPF3, TMEM74B, MYCN, GYPE,
POLR3H, HSPA1B, H2BC26, HGH1, ARMH3, TRIM64, ALDH1L1, CLDN3, MS4A5, TTLL12, LDLRAD2, MPC1L, AQP2, COX4I2, POMT1, CRYBB3, FAM120C, TRAPPC9, CCDC57, GFRA3, TOP3A, SUGP2, INO80C, LARP6, NID1,
KATNA1, USP46, ZNF254, WDR19, RPGRIP1, ZNF33B, STAMBPL1, RTN4R, RNF216, ZNF683, EOGT, GMFG, ANKRD37, DLX3, DNPEP, DCBLD1, SCN4B, PCYT1A, FASN, GJC1, CYB5R3, SLC12A4, DLL4, CHLSN, C16orf96,
RGS9, EXOG, RAB8A, HES1, ELAC1, PRR7, GALNT13, ZFYVE21, PLIN3, GYPB, GLDN, CARHSP1, ISG15, ZP3, ZMYND11, NOP14, CHTOP, SLC16A3, EIF1AX, PKIB, PHLPP2, FOXO1, EYA2, L3MBTL1, MARS1,
EVI5L, PRSS50, HMGCL, ZNF197, PPP2R3B, SEMA5B, C2CD2, MAPKAPK3, SYTL3, RBM3, MRAS, C14orf93, MYH7B, PFN1, MKRN1, FBXW5, ERN2, IRF4, LMAN2L, SULT1A1, MAPK3, CAPN1, FGFR3, ZDHHC16, DNAJC15,
UTS2, PLA2G10, GIP, ICAM5
